# GO0045749 negative regulation of s phase of mitotic cell cycle

Organism: Homo sapiens
Source: miEAA, miRWalk GO mature

microRNAs (44):
hsa-let-7b-5p hsa-miR-100-5p hsa-miR-106a-5p hsa-miR-106b-5p hsa-miR-1226-3p hsa-miR-124-3p hsa-miR-1260b hsa-miR-127-3p hsa-miR-1296-5p hsa-miR-130b-3p hsa-miR-132-3p hsa-miR-148b-3p hsa-miR-149-5p hsa-miR-155-5p hsa-miR-16-5p hsa-miR-17-5p hsa-miR-18a-5p hsa-miR-192-5p hsa-miR-20a-5p hsa-miR-21-5p hsa-miR-212-3p hsa-miR-215-5p hsa-miR-222-3p hsa-miR-23b-3p hsa-miR-24-3p
hsa-miR-26a-5p hsa-miR-26b-5p hsa-miR-27a-3p hsa-miR-30b-5p hsa-miR-320a-3p hsa-miR-331-3p hsa-miR-335-5p hsa-miR-339-5p hsa-miR-342-5p hsa-miR-34a-5p hsa-miR-375-3p hsa-miR-424-5p hsa-miR-615-3p hsa-miR-671-5p hsa-miR-675-5p hsa-miR-9-5p hsa-miR-93-5p hsa-miR-98-5p hsa-miR-99a-5p
